GO term: endoplasmic reticulum-plasma membrane adaptor activity
Species: Arabidopsis thaliana
Database: Gene Ontology annotations
Description: The binding activity of a molecule that brings together a plasma membrane with an endoplasmic reticulum membrane, via membrane lipid binding, to establish membrane contact sites and mediate exchange and communication.
Identifier: GO:0160214
Parent terms: is a membrane-membrane adaptor activity
Aspect: molecular function
Evidence codes: IDA direct assay

Genes annotated directly (1):
- SYTC (Calcium-dependent lipid-binding (CaLB domain) family protein): enables, IDA PMID:33944955
